# underdeveloped supraorbital ridges

Organism: Homo sapiens
Source: Harmonizome dataset HPO Gene-Disease Associations
Set type: phenotype
Association: gene-phenotype associations by mapping disease genes to disease phenotypes
Measurement: association by data aggregation

Flatness of the supraorbital portion of the frontal bones. (Human Phenotype Ontology, HP_0009891)

Genes (44):
- ZFPM2 (zinc finger protein, FOG family member 2)
- JAG1 (jagged canonical Notch ligand 1)
- GATA5 (GATA binding protein 5)
- SKIC3 (SKI3 subunit of superkiller complex)
- HBA2 (hemoglobin subunit alpha 2)
- PEX1 (peroxisomal biogenesis factor 1)
- LIG4 (DNA ligase 4)
- PEX14 (peroxisomal biogenesis factor 14)
- MSX2 (msh homeobox 2)
- TWIST1 (twist family bHLH transcription factor 1)
- PEX3 (peroxisomal biogenesis factor 3)
- CITED2 (Cbp/p300 interacting transactivator with ED-rich tail 2)
- PEX16 (peroxisomal biogenesis factor 16)
- PEX26 (peroxisomal biogenesis factor 26)
- PEX11B (peroxisomal biogenesis factor 11 beta)
- KIF11 (kinesin family member 11)
- PEX12 (peroxisomal biogenesis factor 12)
- ESCO2 (establishment of sister chromatid cohesion N-acetyltransferase 2)
- GDF1 (growth differentiation factor 1)
- GATA4 (GATA binding protein 4)
- RBM10 (RNA binding motif protein 10)
- GHR (growth hormone receptor)
- NSUN2 (NOP2/Sun RNA methyltransferase 2)
- PEX10 (peroxisomal biogenesis factor 10)
- NKX2-5 (NK2 homeobox 5)
- PEX13 (peroxisomal biogenesis factor 13)
- TCF12 (transcription factor 12)
- FGFR2 (fibroblast growth factor receptor 2)
- FGFR3 (fibroblast growth factor receptor 3)
- ASXL1 (ASXL transcriptional regulator 1)
- MAP2K1 (mitogen-activated protein kinase kinase 1)
- MAP2K2 (mitogen-activated protein kinase kinase 2)
- PEX19 (peroxisomal biogenesis factor 19)
- ANTXR1 (ANTXR cell adhesion molecule 1)
- RAB23 (RAB23, member RAS oncogene family)
- MASP1 (MBL associated serine protease 1)
- PEX5 (peroxisomal biogenesis factor 5)
- GJA5 (gap junction protein alpha 5)
- KRAS (KRas proto-oncogene, GTPase)
- GATA6 (GATA binding protein 6)
- BRAF (B-Raf proto-oncogene, serine/threonine kinase)
- PEX2 (peroxisomal biogenesis factor 2)
- HBA1 (hemoglobin subunit alpha 1)
- PEX6 (peroxisomal biogenesis factor 6)

Link: http://compbio.charite.de/hpoweb/showterm?id=HP:0009891
